Gene set: midbrain-hindbrain boundary morphogenesis
Species: Danio rerio
Database: FishEnrichr library Phenotype GeneRIF Predicted zscore
Set type: genes predicted for the term from their co-expression with genes already linked to it

Genes (87):
- ajuba (ajuba LIM protein)
- amotl2a (angiomotin like 2a)
- apela (apelin receptor early endogenous ligand)
- asb11 (ankyrin repeat and SOCS box containing 11)
- bms1 (BMS1 ribosome biogenesis factor)
- boc (BOC cell adhesion associated, oncogene regulated)
- ccnd1 (cyclin D1)
- cdkn1ca (cyclin dependent kinase inhibitor 1Ca)
- cdx4 (caudal type homeobox 4)
- cxcr4a (C-X-C motif chemokine receptor 4a)
- dcaf7 (ddb1 and cul4 associated factor 7)
- ddx27 (DEAD-box helicase 27)
- ddx39ab (DExD-box helicase 39Ab)
- dkc1 (dyskerin pseudouridine synthase 1)
- dld (deltaD)
- dlx1a (distal-less homeobox 1a)
- dlx2a (distal-less homeobox 2a)
- dvl2 (dishevelled segment polarity protein 2)
- elavl1a (ELAV like RNA binding protein 1a)
- ephb4b (eph receptor B4b)
- etv4 (ETS variant transcription factor 4)
- eve1 (even-skipped-like1)
- ewsr1a (EWS RNA binding protein 1a)
- ezh2 (enhancer of zeste 2 polycomb repressive complex 2 subunit)
- fbl (fibrillarin rRNA 2'-O-methyltransferase)
- fezf2 (FEZ family zinc finger 2)
- fzd7a (frizzled class receptor 7a)
- fzd7b (frizzled class receptor 7b)
- gar1 (GAR1 ribonucleoprotein)
- gpc4 (glypican 4)
- hcfc1a (host cell factor C1a)
- hdac1 (histone deacetylase 1)
- hes6 (hes family bHLH transcription factor 6)
- hey1 (hes related family bHLH transcription factor with YRPW motif 1)
- hoxd4a (homeobox D4a)
- id1 (inhibitor of DNA binding 1, HLH protein)
- igf2bp1 (insulin like growth factor 2 mRNA binding protein 1)
- isl2a (ISL LIM homeobox 2a)
- leo1 (LEO1 component of Paf1/RNA polymerase II complex)
- lfng (LFNG O-fucosylpeptide 3-beta-N-acetylglucosaminyltransferase)
- mapk14a (mitogen-activated protein kinase 14a)
- meis3 (myeloid ecotropic viral integration site 3)
- mych (myelocytomatosis oncogene homolog)
- ncaph (non-SMC condensin I complex, subunit H)
- nipblb (NIPBL cohesin loading factor b)
- nog1 (noggin 1)
- nusap1 (nucleolar and spindle associated protein 1)
- otx2b (orthodenticle homeobox 2b)
- pbx4 (pre-B-cell leukemia transcription factor 4)
- pcdh18b (protocadherin 18b)
- pnn (pinin, desmosome associated protein)
- pou5f3 (POU domain, class 5, transcription factor 3)
- prickle1b (prickle homolog 1b)
- prim1 (DNA primase subunit 1)
- prps1a (phosphoribosyl pyrophosphate synthetase 1A)
- rac1a (Rac family small GTPase 1a)
- rax (retina and anterior neural fold homeobox)
- rbmx (RNA binding motif protein X-linked)
- ror2 (receptor tyrosine kinase-like orphan receptor 2)
- ryk (receptor like tyrosine kinase)
- sae1 (SUMO1 activating enzyme subunit 1)
- selenoh (selenoprotein H)
- six3b (SIX homeobox 3b)
- slc43a1a (solute carrier family 43 member 1a)
- smarca4a (SWI/SNF related BAF chromatin remodeling complex subunit ATPase 4a)
- smo (smoothened, frizzled class receptor)
- snai1a (snail family zinc finger 1a)
- snu13b (SNU13 homolog, small nuclear ribonucleoprotein b (U4/U6.U5))
- sox11a (SRY-box transcription factor 11a)
- sox11b (SRY-box transcription factor 11b)
- sox3 (SRY-box transcription factor 3)
- sox5 (SRY-box transcription factor 5)
- ssrp1a (structure specific recognition protein 1a)
- stm (starmaker)
- tbx16 (T-box transcription factor 16)
- tfap2a (transcription factor AP-2 alpha)
- tp53 (tumor protein p53)
- ttk (ttk protein kinase)
- vox (ventral homeobox)
- vrtn (vertebrae development associated)
- vsx1 (visual system homeobox 1 homolog, chx10-like)
- wnt11 (wingless-type MMTV integration site family, member 11)
- wnt5b (wingless-type MMTV integration site family, member 5b)
- yap1 (Yes1 associated transcriptional regulator)
- ybx1 (Y box binding protein 1)
- znf503 (zinc finger protein 503)
- znf703 (zinc finger protein 703)
